THO complex
Homo sapiens, Gene Ontology annotations

The THO complex is a nuclear complex that is required for transcription elongation through genes containing tandemly repeated DNA sequences. The THO complex is also part of the TREX (TRanscription EXport) complex that is involved in coupling transcription to export of mRNAs to the cytoplasm. In S. cerevisiae, it is composed of four subunits: Hpr1p, Tho2p, Thp1p, and Mft1p, while the human complex is composed of 7 subunits.

Identifier: GO:0000347
Parent terms: is a nuclear protein-containing complex
Child terms with annotated genes: THO complex part of transcription export complex (6)
Aspect: cellular component
Evidence codes: IBA biological aspect of ancestor; IDA direct assay; IEA electronic annotation

Genes annotated directly (5):
- THOC7 (THO complex subunit 7): part of, IDA PMID:15998806
- THOC2 (THO complex subunit 2): part of, IDA PMID:15998806; IEA
- THOC5 (THO complex subunit 5): part of, IDA PMID:15998806
- THOC1 (THO complex subunit 1): part of, IDA PMID:15998806
- THOC6 (THO complex subunit 6): part of, IDA PMID:15998806; IBA

Further genes annotated to more specific terms (1):
- THOC3 (THO complex subunit 3)
